mesodermal cell fate specification
Danio rerio, Gene Ontology annotations

The cell fate determination process in which a cell becomes capable of differentiating autonomously into a mesoderm cell in an environment that is neutral with respect to the developmental pathway; upon specification, the cell fate can be reversed.

Identifier: GO:0007501
Synonyms: mesoderm cell fate specification
Parent terms: is a cell fate specification; part of mesodermal cell fate commitment
Child terms with annotated genes: axial mesodermal cell fate specification (1); paraxial mesodermal cell fate specification (1)
Aspect: biological process
Evidence codes: IMP mutant phenotype

Genes annotated directly (3):
- foxh1 (forkhead box H1): involved in, IMP PMID:28887217
- smad2 (SMAD family member 2): involved in, IMP PMID:28887217
- smad4a (SMAD family member 4a): involved in, IMP PMID:28887217

Further genes annotated to more specific terms (1):
- vsx1 (visual system homeobox 1 homolog, chx10-like)
